FOXJ2 (Homo sapiens): relations recorded in curated interaction databases

FOXJ2 interacts with ADNP (IntAct/BioGRID) [PMID 25609649]; AKAP8 (IntAct/BioGRID) [PMID 25609649]; APP (BioGRID) [PMID 21832049]; BBX (IntAct/BioGRID) [PMID 25609649]; CHD4 (IntAct/BioGRID) [PMID 25609649]; CSTF2T (IntAct/BioGRID) [PMID 32296183]; CUX1 (IntAct/BioGRID) [PMID 25609649]; DLX5 (IntAct/BioGRID) [PMID 25609649]; DNTTIP1 (IntAct/BioGRID) [PMID 25609649]; E2F1 (BIND) [PMID 12808131]; EGLN3 (IntAct/BioGRID) [PMID 25416956, 32296183]; ELAVL1 (BioGRID) [PMID 19322201]; EMSY (IntAct/BioGRID) [PMID 25609649]; ESR2 (BioGRID) [PMID 29509190]; ESS2 (IntAct/BioGRID) [PMID 25609649]; EYA4 (IntAct/BioGRID) [PMID 25609649]; FOXC1 (IntAct/BioGRID) [PMID 25609649]; FOXF2 (IntAct/BioGRID) [PMID 25609649]; GABPA (IntAct/BioGRID) [PMID 25609649]; GATAD2B (IntAct/BioGRID) [PMID 25609649]; GTF3C1 (IntAct/BioGRID) [PMID 25609649]; GTF3C3 (IntAct/BioGRID) [PMID 25609649]; GTF3C4 (IntAct/BioGRID) [PMID 25609649]; GTSE1 (IntAct/BioGRID) [PMID 25609649]; HDAC2 (IntAct/BioGRID) [PMID 25609649].
FOXJ2 interacts with HIC2 (IntAct/BioGRID) [PMID 25609649]; HMGCS1 (BioGRID) [PMID 19953087]; HOXC13 (IntAct/BioGRID) [PMID 25609649]; HOXD13 (IntAct/BioGRID) [PMID 25609649]; INTS12 (IntAct/BioGRID) [PMID 25609649]; KDM5C (IntAct/BioGRID) [PMID 25609649]; KLF16 (IntAct/BioGRID) [PMID 25609649]; L3MBTL2 (IntAct/BioGRID) [PMID 25609649]; LIN54 (IntAct/BioGRID) [PMID 25609649]; MAD1L1 (IntAct/BioGRID) [PMID 25609649]; MAGEA10 (IntAct/BioGRID) [PMID 26186194, 26496610, 28514442, 33961781]; MECOM (BioGRID) [PMID 25609649]; NACC1 (IntAct/BioGRID) [PMID 25609649]; NCOA2 (IntAct/BioGRID) [PMID 25609649]; NFYC (IntAct/BioGRID) [PMID 25609649]; NR3C1 (IntAct/BioGRID) [PMID 25609649]; NRF1 (IntAct/BioGRID) [PMID 25609649]; PATZ1 (IntAct/BioGRID) [PMID 25609649]; POGZ (IntAct/BioGRID) [PMID 25609649]; POU2F2 (IntAct/BioGRID) [PMID 25609649]; QRICH1 (IntAct/BioGRID) [PMID 25609649]; QSER1 (IntAct/BioGRID) [PMID 25609649]; RBM22 (IntAct/BioGRID) [PMID 25609649]; RFX1 (IntAct/BioGRID) [PMID 25609649]; RFX2 (IntAct/BioGRID) [PMID 25609649].
FOXJ2 interacts with RFX3 (IntAct/BioGRID) [PMID 25609649]; RNF2 (IntAct/BioGRID) [PMID 25609649]; RNF4 (BioGRID) [PMID 29180619]; SALL1 (IntAct/BioGRID) [PMID 25609649]; SATB2 (IntAct/BioGRID) [PMID 25609649]; SLU7 (IntAct/BioGRID) [PMID 25609649]; SMARCA1 (IntAct/BioGRID) [PMID 25609649]; SMARCA5 (IntAct/BioGRID) [PMID 25609649]; SMC1A (IntAct/BioGRID) [PMID 25609649]; SMC3 (IntAct/BioGRID) [PMID 25609649]; TBP (IntAct/BioGRID) [PMID 25609649]; TCERG1 (IntAct/BioGRID) [PMID 25609649]; TLE3 (BioGRID) [PMID 37689310]; TOMM40 (IntAct/BioGRID) [PMID 25609649]; TRPS1 (IntAct/BioGRID) [PMID 25609649]; TSHZ1 (IntAct/BioGRID) [PMID 25609649]; UBR5 (IntAct/BioGRID) [PMID 25609649]; USF2 (IntAct/BioGRID) [PMID 25609649]; WDHD1 (IntAct/BioGRID) [PMID 25609649]; WDR55 (IntAct/BioGRID) [PMID 25609649]; XCL2 (IntAct) [PMID 33179750]; YY1 (IntAct/BioGRID) [PMID 25609649]; ZBTB34 (IntAct/BioGRID) [PMID 25609649]; ZFHX4 (IntAct/BioGRID) [PMID 25609649]; ZMYM2 (IntAct/BioGRID) [PMID 25609649].
FOXJ2 interacts with ZMYM3 (IntAct/BioGRID) [PMID 25609649]; ZMYM4 (IntAct/BioGRID) [PMID 25609649]; ZMYND8 (IntAct/BioGRID) [PMID 25609649]; ZNF131 (IntAct/BioGRID) [PMID 25609649]; ZNF148 (IntAct/BioGRID) [PMID 25609649]; ZNF536 (IntAct/BioGRID) [PMID 25609649]; ZNF644 (IntAct/BioGRID) [PMID 25609649].